Organism: Homo sapiens
Source: Enrichr library Rummagene signatures
Set type: gene sets mined from supplementary tables of open-access papers
Resource: https://rummagene.com/

Labelled down (521):
CYP2U1 ADGRF3 SAMD11 PTCHD1 ANGPTL1 NTN1 SETBP1 KLHL29 CABP4 PRX TEX19 IL15RA SIX4 CD8A DNAH17 TUBA3D ST6GALNAC2 CBLN3 TTC39A CTSS MOB3C PPHLN1 SLFN12L RASGEF1B ADCY1
IMPG2 CDC20B HCRTR1 MATN2 AFF3 ADIPOR1 ELOVL7 ZFYVE28 CFAP69 SSTR1 PRRG4 RUNX3 LYVE1 APOE FAM114A2 RABGAP1 N4BP2L2 SV2A TEX14 PPP1R3G DIP2A IGSF3 TMEM161B ZFP41 LPAR2
PRRC1 CNTNAP3 DHRS4 CNTNAP3C XIRP1 FMN1 CR1 PTMA SLC2A12 ANKRD55 CFAP70 RAB30 TLR2 CXCL11 ZDHHC4 ROGDI PLCB4 PIK3IP1 SLC16A6 NPAS3 PSG7 PCDHB8 HEMK1 GTF2H2 CLTRN
CXCL1 RCAN2 ATAD3A ZFP90 FER1L6 HOXB3 DHRS4L2 SERPINB2 MEGF9 OAS1 NCBP1 GTF2IRD1 BRWD1 ATP10A BATF2 OSBPL6 PXT1 RSPO1 PCDHB13 TLCD5 PPM1K TRAF1 SFI1 AKAP7 SLC30A4
ADGRG1 AKT2 GPR179 IFRD1 PSG8 UBASH3A CD40 GTF2H2C_2 OBSCN ZFAND4 GBP2 FBXO39 NCAPH ITGA4 C4B_2 UBE4A PSG6 CYP21A2 FLVCR2 CPSF4L ARMCX1 SLC12A7 SMC1B ATAD3C ABLIM3
TFEC PSTPIP2 RNF213 IQGAP2 KLF8 ZNF382 ITSN1 SPACA3 BEND6 BTN2A3P IDO1 RP2 ADGRF5 RSAD2 MGST2 CNIH2 STC1 FAAP20 TLR4 ERGIC1 CEP104 NEK3 F3 CYP21A1P SYT16
L3MBTL4 MIS18BP1 GLI3 SYBU PLEKHH2 PDZD2 GCAT ZNF665 ACAP2 RAP2A MFSD6 JAK2 TBC1D8B HNRNPA1L3 CPEB1 F7 CXCL10 TBL1XR1 SHOX2 HNRNPA1L2 MARVELD2 SERTAD2 MXRA7 CNTNAP3B TACC2
PSG1 PDGFRL PLRG1 ATP9B RNF217 ARHGAP26 ARID1B SLC41A2 LHX1 SYN3 RIGI PCDH11X ZNF366 ZDHHC17 WTAP PPP1R16B BRF1 APBB1 C1QTNF12 ZNF821 BTBD16 CXCL2 PEX6 SH3BGRL3 IFIT2
CELF2 ACKR4 NPR3 CXCL9 PSD4 AGBL3 FIGN DNAH5 BCLAF3 ETHE1 XIRP2 GALR1 RALB YOD1 SBSPON GZMA RCAN1 SLC8A1 PXK SHPRH ARHGEF16 HOXA3 BBS1 PAG1 CHGA
CEACAM6 KMT2A TCAF2C SPRED3 CEACAM1 DLL1 DKC1 ZNF160 BTN2A1 CDKL5 DNAJC18 ZBTB37 UBE2QL1 PSG9 UNC79 PTPRH GDAP2 CDCP1 CEACAM7 HES7 TTC21A SAMD9L ZNF787 SMARCA2 POU3F2
SLC38A10 SLC37A1 INSRR MUC4 PHGDH FAM167A ALOX5AP CR1L FGF12 SOX9 AIDA RAPGEF5 PSG3 KANSL1L TCF7 TWF2 C4A CATSPERG EEF1AKMT2 COL16A1 TGFB3 ZNF521 COL9A2 C1QTNF1 SPATA32
ZDHHC1 OR2H2 DSP GTF2A1 LGALS3BP TBX15 AREG GCKR WDR74 NKAIN1 C3AR1 PACC1 C1S FAM161A ANKRD45 ZNF483 GTF2H2C KPNA7 TCAF2 CADPS2 TNFSF13B GET1 KCTD19 PLS3 STPG4
CDH13 PRKAA2 TEAD3 LRRFIP1 FOXI2 DTX4 VASH2 PDCD1LG2 TRIM24 PTGFR KLHL31 GABPB2 GPR158 CERKL UBQLN2 SATB2 EPM2A FGF5 SEMA6A NFKB1 ATAD3B VPS54 UBE2G2 GBP1 CX3CL1
CD68 SLFN12 SYNE1 SPRY1 SMIM19 NCOA7 TLN1 UACA GGT7 CECR2 RET CCDC66 PRDM15 SLC35G1 IRF4 TUBA3C ABCA5 LRRC8E GPR68 ASAH2 PRKCD SLC25A40 CELF6 KAT2B YJU2B
SPATS2L LEPROT TCTN2 DNAL1 C4B GRIK4 MLIP POR CDKN2A CPM CFAP44 TNC SPRY3 MYBL1 BMP8B TUT4 ASPH PDX1 RELN GMEB1 PCDH11Y CCDC141 STAR CCR4 GBP5
MATN3 PSMG3 PLXNC1 LIPA DST WNT3 PSEN1 ACOT7 CREM BMS1 FBXW2 ZNF347 APLN RAPGEF3 IL1B DAB2IP ITGA1 HNRNPA1 DGKE NLRC3 IL4R RGS17 SGIP1 INPP5F GSN
SMARCA1 TMBIM4 DNAAF11 PARD6G GBP3 MECP2 TESK2 IRF1 HIPK3 KYNU BTN2A2 ARRDC4 GPR52 AIF1 NOD2 COL1A1 CACNA1G MC1R SLC12A8 TET2 ATP10B CRTC1 SEMA3D PMAIP1 MCUR1
CHID1 ELL HYCC2 KCNJ10 EPHA5 CEP290 HSPA12B PPP2R1A IL1A HCAR1 C1R TLR7 ALPK1 IL6 RAB42 GRIN1 NAALADL2 RIPK3 CCDC68 PPP1R3F TMEM59 GRM4 THBD FXR1 NUDT11
PAPPA GOLGA1 DPF3 FAM229B TRANK1 UBE2L6 AP5Z1 RANBP2 HIF3A GFPT1 CIP2A SULF1 NFIX SUV39H1 CPNE8 NPTX1 LRRC66 PCDH17 BACH1 CA8 MAPK8IP2 PANX2 STIM1 TXLNA HCN3
VPS13C SAYSD1 EPSTI1 LRRN1 RIC3 ZFHX4 PSG4 RBKS PEX12 MATCAP2 CFAP58 APOL6 ASB11 ERC2 RCE1 TTN CCL8 LYPD4 CCDC122 DHRS4L1 ACTA2 NUDT10 MCC MEAK7 PARS2
GAP43 GJD3 MIPOL1 SARS2 XRN1 MYO18A RMND5B CSGALNACT2 MYO6 DOCK3 CEACAM5 ZSWIM3 SLCO5A1 LPCAT3 LAMB3 DMBX1 CXCL3 TBC1D1 GRB14 NEB BMP8A

Set: PMC7205785-JCMM-24-4981-s005.xlsx-down siWT Vs siNC-Unnamed 7
Study: PMC7205785
